Organism: Mus musculus
Source: Alliance of Genome Resources curated wild-type expression
Aspect: anatomical structure

Genes expressed here (392):
- 2900026A02Rik: (TS23, RNA in situ) PMID:21267068
- Abhd17c: (TS23, RNA in situ) PMID:21267068
- Acadl (acyl-Coenzyme A dehydrogenase, long-chain): (TS23, RNA in situ) PMID:21267068
- Acot1: (TS23, RNA in situ) PMID:21267068
- Acsl1: (TS23, RNA in situ) PMID:21267068
- Acsl5: (TS23, RNA in situ) PMID:21267068
- Acsm3: (TS23, RNA in situ) PMID:21267068
- Acvr1b (activin A receptor, type 1B): (TS23, RNA in situ) PMID:21267068
- Acvr2b: (TS23, RNA in situ) PMID:21267068
- Adgrg1: (TS23, RNA in situ) PMID:21267068
- Adh1: (TS23, RNA in situ) PMID:21267068
- Adi1: (TS23, RNA in situ) PMID:21267068
- Adk: (TS23, RNA in situ) PMID:21267068
- Afap1l2: (TS23, RNA in situ) PMID:21267068
- Afp: (TS23, RNA in situ) PMID:21267068
- Agpat5: (TS23, RNA in situ) PMID:21267068
- Agr2: (TS23, RNA in situ) PMID:21267068
- Ahcyl2: (TS23, RNA in situ) PMID:21267068
- Ak2: (TS23, RNA in situ) PMID:21267068
- Ak4: (TS23, RNA in situ) PMID:21267068
- Akr1c13: (TS23, RNA in situ) PMID:21267068
- Aldoart2: (TS23, RNA in situ) PMID:21267068
- Amd1: (TS23, RNA in situ) PMID:21267068
- Amd2: (TS23, RNA in situ) PMID:21267068
- Angptl1: (TS23, RNA in situ) PMID:21267068
- Ano1: (TS23, RNA in situ) PMID:21267068
- Anpep: (TS23, RNA in situ) PMID:21267068
- Anxa11: (TS23, RNA in situ) PMID:21267068
- Anxa13: (TS23, RNA in situ) PMID:21267068
- Anxa3: (TS23, RNA in situ) PMID:21267068
- Anxa8: (TS23, RNA in situ) PMID:21267068
- Ap1m2: (TS23, RNA in situ) PMID:21267068
- Apcdd1: (TS28, RNA in situ) PMID:15465500
- Apex1: (TS23, RNA in situ) PMID:21267068
- Ar: (TS26, immunohistochemistry) PMID:11735006
- Arg1: (TS25, RNA in situ) PMID:12049781; (TS23, RNA in situ) PMID:12049781
- Arrdc1: (TS23, RNA in situ) PMID:21267068
- Atl2: (TS23, RNA in situ) PMID:21267068
- Atp8a1: (TS23, RNA in situ) PMID:21267068
- AU040320: (TS23, RNA in situ) PMID:21267068
- B3gnt3 (UDP-GlcNAc:betaGal beta-1,3-N-acetylglucosaminyltransferase 3): (TS23, RNA in situ) PMID:21267068
- B4galt6: (TS23, RNA in situ) PMID:21267068
- Baiap2l1: (TS23, RNA in situ) PMID:21267068
- BC002059: (TS23, RNA in situ) PMID:21267068
- Bcl2l14: (TS23, RNA in situ) PMID:21267068
- Bex4: (TS23, RNA in situ) PMID:21267068
- Bmp4 (bone morphogenetic protein 4): (TS23, RNA in situ) PMID:21267068
- Bmp7: (TS25, knock-in reporter) PMID:19159697
- Bnc2: (TS27, knock-in reporter) PMID:26923665
- Bub1b: (TS23, RNA in situ) PMID:21267068
- Ca2: (TS23, RNA in situ) PMID:21267068
- Cacna1d: (TS23, RNA in situ) PMID:21267068
- Card14: (TS23, RNA in situ) PMID:21267068
- Cblc: (TS23, RNA in situ) PMID:21267068
- Cd9: (TS23, RNA in situ) PMID:21267068
- Cdcp1: (TS23, RNA in situ) PMID:21267068
- Cds1: (TS23, RNA in situ) PMID:21267068
- Cdx1: (TS28, RNase protection) PMID:7910823; (TS28, northern) PMID:18093975
- Cdx2: (TS28, RNase protection) PMID:7910823
- Ceacam10: (TS23, RNA in situ) PMID:21267068
- Cep170b: (TS23, RNA in situ) PMID:21267068
- Chmp2a (charged multivesicular body protein 2A): (TS23, RNA in situ) PMID:21267068
- Chrm2: (TS23, RNA in situ) PMID:21267068
- Chst15: (TS23, RNA in situ) PMID:21267068
- Ckb: (TS23, RNA in situ) PMID:21267068
- Ckmt1: (TS23, RNA in situ) PMID:21267068
- Cldn4: (TS23, RNA in situ) PMID:21267068
- Cldn7: (TS23, RNA in situ) PMID:21267068
- Cldn8 (claudin 8): (TS23, RNA in situ) PMID:21267068
- Clint1: (TS23, RNA in situ) PMID:21267068
- Clmn: (TS23, RNA in situ) PMID:21267068
- Clrn3: (TS23, RNA in situ) PMID:21267068
- Cmas: (TS23, RNA in situ) PMID:21267068
- Cmtm4: (TS23, RNA in situ) PMID:21267068
- Creb3l1 (cAMP responsive element binding protein 3-like 1): (TS23, RNA in situ) PMID:21267068
- Crispld2: (TS23, RNA in situ) PMID:21267068
- Crmp1: (TS23, RNA in situ) PMID:21267068
- Cryl1: (TS23, RNA in situ) PMID:21267068
- Ctnna2: (TS23, RNA in situ) PMID:21267068
- Cttnbp2nl: (TS23, RNA in situ) PMID:21267068
- Cx3cl1: (TS23, RNA in situ) PMID:21267068
- Cxadr: (TS23, RNA in situ) PMID:21267068
- Cyld (CYLD lysine 63 deubiquitinase): (TS23, RNA in situ) PMID:21267068
- Cyp3a11: (TS23, RNA in situ) PMID:21267068
- Cytl1: (TS28, RT-PCR) PMID:32736681
- Dact2: (TS23, RNA in situ) PMID:21267068
- Dcaf17: (TS23, RNA in situ) PMID:21267068
- Dcn: (TS24, RNA in situ) PMID:7961765
- Dhcr24: (TS23, RNA in situ) PMID:21267068
- Dll1: (TS23, RNA in situ) PMID:21267068
- Dsc2: (TS23, RNA in situ) PMID:21267068
- Dsg2: (TS23, RNA in situ) PMID:21267068
- Dsp: (TS23, RNA in situ) PMID:21267068
- Dtx3l: (TS22, RNA in situ) PMID:18069692
- Dusp9: (TS23, RNA in situ) PMID:21267068
- Dynlt3: (TS23, RNA in situ) PMID:21267068
- Edn1: (TS23, RNA in situ) PMID:21267068
- Ednrb: (TS23, RNA in situ) PMID:21267068
- Elavl3: (TS27, immunohistochemistry) PMID:29192291
- Elavl4: (TS27, immunohistochemistry) PMID:29192291
- Elf3: (TS23, RNA in situ) PMID:21267068
- Elmo3: (TS23, RNA in situ) PMID:21267068
- Emp2: (TS23, RNA in situ) PMID:21267068
- Enpep: (TS23, RNA in situ) PMID:21267068
- Epb41l4a: (TS23, RNA in situ) PMID:21267068
- Epb41l4b (erythrocyte membrane protein band 4.1 like 4b): (TS23, RNA in situ) PMID:21267068
- Epcam: (TS23, RNA in situ) PMID:21267068
- Eps8: (TS23, RNA in situ) PMID:21267068
- Eps8l2: (TS23, RNA in situ) PMID:21267068
- Erbb2: (TS23, RNA in situ) PMID:21267068
- Esrp2: (TS23, RNA in situ) PMID:21267068
- Ezr: (TS23, RNA in situ) PMID:21267068
- F11r: (TS23, RNA in situ) PMID:21267068
- F3: (TS23, RNA in situ) PMID:21267068
- Faah: (TS23, RNA in situ) PMID:21267068
- Fam184b: (TS23, RNA in situ) PMID:21267068
- Fam3d: (TS23, RNA in situ) PMID:21267068
- Fastkd2 (FAST kinase domains 2): (TS23, RNA in situ) PMID:21267068
- Fbxl22: (TS23, RNA in situ) PMID:21267068
- Fdps: (TS23, RNA in situ) PMID:21267068
- Fgf1: (TS23, RNA in situ) PMID:21267068
- Fgf2: (TS24, immunohistochemistry) PMID:11819092
- Fgfbp1: (TS23, RNA in situ) PMID:21267068
- Fhl1: (TS23, RNA in situ) PMID:21267068
- Foxp2: (TS23, RNA in situ) PMID:21267068
- Frat1: (TS27, knock-in reporter) PMID:10534617
- Frk: (TS23, RNA in situ) PMID:21267068
- Frmd5: (TS23, RNA in situ) PMID:21267068
- Fxyd3: (TS23, RNA in situ) PMID:21267068
- Gale: (TS23, RNA in situ) PMID:21267068
- Galnt12: (TS23, RNA in situ) PMID:21267068
- Galnt7: (TS23, RNA in situ) PMID:21267068
- Gap43: (TS23, RNA in situ) PMID:21267068
- Gas6: (TS23, RNA in situ) PMID:21267068
- Gde1 (glycerophosphodiester phosphodiesterase 1): (TS23, RNA in situ) PMID:21267068
- Gdpd1: (TS23, RNA in situ) PMID:21267068
- Get1: (TS23, RNA in situ) PMID:21267068
- Gfra1: (TS23, RNA in situ) PMID:21267068
- Gipc2: (TS23, RNA in situ) PMID:21267068
- Glp2r: (TS23, RNA in situ) PMID:21267068
- Gm53: (TS23, RNA in situ) PMID:21267068
- Gmds: (TS23, RNA in situ) PMID:21267068
- Gna14: (TS23, RNA in situ) PMID:21267068
- Gne: (TS23, RNA in situ) PMID:21267068
- Golm1 (golgi membrane protein 1): (TS23, RNA in situ) PMID:21267068
- Gpr35: (TS23, RNA in situ) PMID:21267068
- Gprc5a: (TS23, RNA in situ) PMID:21267068
- Grb7: (TS23, RNA in situ) PMID:21267068
- Grhl2: (TS25, RNA in situ) PMID:16831572; (TS23, RNA in situ) PMID:21267068
- Grhl3: (TS25, RNA in situ) PMID:16831572
- Grtp1: (TS23, RNA in situ) PMID:21267068
- Gsdmd: (TS23, RNA in situ) PMID:21267068
- Gstt3: (TS23, RNA in situ) PMID:21267068
- Gucy1b1 (guanylate cyclase 1, soluble, beta 1): (TS23, RNA in situ) PMID:21267068
- H2-T10: (TS23, RNA in situ) PMID:21267068
- H2-T13: (TS23, RNA in situ) PMID:21267068
- H2-T22: (TS23, RNA in situ) PMID:21267068
- Hip1r: (TS23, RNA in situ) PMID:21267068
- Hmga1: (TS23, RNA in situ) PMID:21267068
- Hmga1b: (TS23, RNA in situ) PMID:21267068
- Hnf4a: (TS23, RNA in situ) PMID:21267068; (TS21, RNA in situ) PMID:8052626
- Hook2: (TS23, RNA in situ) PMID:21267068
- Hoxb13: (TS23, RNA in situ) PMID:21267068
- Hoxd10: (TS23, RNA in situ) PMID:21267068
- Hoxd12: (TS24, RNA in situ) PMID:1685889
- Hoxd13: (TS25, RNA in situ) PMID:1685889; (TS24, RNA in situ) PMID:1685889
- Hoxd3 (homeobox D3): (TS23, RNA in situ) PMID:21267068
- Hpn (hepsin): (TS23, RNA in situ) PMID:21267068
- Hprt1: (TS23, RNA in situ) PMID:21267068
- Hs6st1 (heparan sulfate 6-O-sulfotransferase 1): (TS23, RNA in situ) PMID:21267068
- Hsd17b2: (TS23, RNA in situ) PMID:21267068
- Ide: (TS23, RNA in situ) PMID:21267068
- Idi1: (TS23, RNA in situ) PMID:21267068
- Ifitm1: (TS23, RNA in situ) PMID:21267068
- Ifngr1: (TS23, RNA in situ) PMID:21267068
- Ifnlr1: (TS23, RNA in situ) PMID:21267068
- Igsf9: (TS23, RNA in situ) PMID:21267068
- Ihh: (TS23, RNA in situ) PMID:21267068
- Inava: (TS23, RNA in situ) PMID:21267068
- Insig1: (TS23, RNA in situ) PMID:21267068
- Irf6: (TS23, RNA in situ) PMID:21267068
- Isl1: (TS28, RT-PCR) PMID:21220053
- Itga5: (TS23, RNA in situ) PMID:21267068
- Itga6: (TS23, RNA in situ) PMID:21267068
- Itgb6: (TS23, RNA in situ) PMID:21267068
- Jup: (TS23, RNA in situ) PMID:21267068
- Kcne3: (TS23, RNA in situ) PMID:21267068
- Kcnk1: (TS23, RNA in situ) PMID:21267068
- Kif1c: (TS23, RNA in situ) PMID:21267068
- Klk10: (TS23, RNA in situ) PMID:21267068
- Kpna1: (TS23, RNA in situ) PMID:21267068
- Krt10: (TS23, RNA in situ) PMID:21267068
- Krt13: (TS23, RNA in situ) PMID:21267068
- Krt15: (TS23, RNA in situ) PMID:21267068
- Krt16: (TS23, RNA in situ) PMID:21267068
- Krt18: (TS23, RNA in situ) PMID:21267068
- Krt19: (TS23, RNA in situ) PMID:21267068
- Krt4 (keratin 4): (TS23, RNA in situ) PMID:21267068
- Krt7: (TS23, RNA in situ) PMID:21267068
- Krt8 (keratin 8): (TS28, northern) PMID:7910823
- Lama5: (TS23, RNA in situ) PMID:21267068
- Lamp5: (TS23, RNA in situ) PMID:21267068
- Lgals3bp (lectin, galactoside-binding, soluble, 3 binding protein): (TS23, RNA in situ) PMID:21267068
- Lgals4: (TS23, RNA in situ) PMID:21267068
- Lipg: (TS23, RNA in situ) PMID:21267068
- Liph: (TS23, RNA in situ) PMID:21267068
- Llgl2: (TS23, RNA in situ) PMID:21267068
- Lmod1: (TS23, RNA in situ) PMID:21267068
- Lsp1: (TS23, RNA in situ) PMID:21267068
- Lsr: (TS23, RNA in situ) PMID:21267068
- Mal2: (TS23, RNA in situ) PMID:21267068
- Mapk13: (TS23, RNA in situ) PMID:21267068
- Mapkapk3: (TS23, RNA in situ) PMID:21267068
- Marveld2: (TS23, RNA in situ) PMID:21267068
- Mboat1 (membrane bound O-acyltransferase domain containing 1): (TS23, RNA in situ) PMID:21267068
- Melk: (TS23, RNA in situ) PMID:21267068
- Mgam: (TS23, RNA in situ) PMID:21267068
- Mgst1: (TS23, RNA in situ) PMID:21267068
- Mid1ip1: (TS22, RNA in situ) PMID:15070402
- Mindy2: (TS23, RNA in situ) PMID:21267068
- Misp: (TS23, RNA in situ) PMID:21267068
- Mllt3: (TS23, RNA in situ) PMID:21267068
- Mmd: (TS23, RNA in situ) PMID:21267068
- Mrap: (TS23, RNA in situ) PMID:21267068
- Ms4a8a: (TS23, RNA in situ) PMID:21267068
- Msln: (TS23, RNA in situ) PMID:21267068
- Mtcl1: (TS23, RNA in situ) PMID:21267068
- Mthfd1l (methylenetetrahydrofolate dehydrogenase (NADP+ dependent) 1-like): (TS23, RNA in situ) PMID:21267068
- Mtmr7: (TS23, RNA in situ) PMID:21267068
- Mvp: (TS23, RNA in situ) PMID:21267068
- Myb (Myb proto-oncogene, transcription factor): (TS23, RNA in situ) PMID:21267068
- Myh14: (TS23, RNA in situ) PMID:21267068
- Mylk: (TS23, RNA in situ) PMID:11121372
- Myo19: (TS23, RNA in situ) PMID:21267068
- Myo5c: (TS23, RNA in situ) PMID:21267068
- Myocd: (TS24, RNA in situ) PMID:12640126
- Ncmap: (TS23, RNA in situ) PMID:21267068
- Ndfip2: (TS23, RNA in situ) PMID:21267068
- Ndrg1: (TS23, RNA in situ) PMID:21267068
- Ndrg2: (TS23, RNA in situ) PMID:21267068
- Nectin4: (TS23, RNA in situ) PMID:21267068
- Nedd4l (neural precursor cell expressed, developmentally down-regulated gene 4-like): (TS23, RNA in situ) PMID:21267068
- Nedd9: (TS23, RNA in situ) PMID:21267068
- Neurl1b: (TS25, RNA in situ) PMID:19723503
- Nfe2l2: (TS23, RNA in situ) PMID:21267068
- Nherf1: (TS23, RNA in situ) PMID:21267068
- Nos1: (TS27, immunohistochemistry) PMID:29192291
- Noxo1: (TS23, RNA in situ) PMID:21267068
- Nrn1: (TS23, RNA in situ) PMID:21267068
- Ogn: (TS23, RNA in situ) PMID:21267068
- Pabpc6: (TS23, RNA in situ) PMID:21267068
- Pamr1: (TS23, RNA in situ) PMID:21267068
- Parm1: (TS23, RNA in situ) PMID:21267068
- Parp9: (TS22, RNA in situ) PMID:18069692
- Pcp4: (TS23, RNA in situ) PMID:21267068
- Pcsk9: (TS23, RNA in situ) PMID:21267068
- Pdcd6ip: (TS23, RNA in situ) PMID:21267068
- Pde3a: (TS23, RNA in situ) PMID:21267068
- Pde9a: (TS23, RNA in situ) PMID:21267068
- Pdgfc: (TS23, RNA in situ) PMID:21267068
- Pdk1: (TS23, RNA in situ) PMID:21267068
- Pdlim7: (TS26, knock-in reporter) PMID:24278323
- Pdxk: (TS23, RNA in situ) PMID:21267068
- Per2: (TS23, RNA in situ) PMID:21267068
- Perp: (TS23, RNA in situ) PMID:21267068
- Pfkl: (TS23, RNA in situ) PMID:21267068
- Pgap2: (TS23, RNA in situ) PMID:21267068
- Pgap6: (TS23, RNA in situ) PMID:21267068
- Pgcka1: (TS23, RNA in situ) PMID:21267068
- Pip4k2a: (TS23, RNA in situ) PMID:21267068
- Pithd1: (TS23, RNA in situ) PMID:21267068
- Pla2g4a: (TS23, RNA in situ) PMID:21267068
- Pla2g7: (TS23, RNA in situ) PMID:21267068
- Plac8: (TS23, RNA in situ) PMID:21267068
- Plekhg3: (TS23, RNA in situ) PMID:21267068
- Plpp2: (TS23, RNA in situ) PMID:21267068
- Pno1: (TS23, RNA in situ) PMID:21267068
- Popdc2: (TS28, knock-in reporter) PMID:18189275
- Pou3f3: (TS23, RNA in situ) PMID:21267068
- Ppil1: (TS23, RNA in situ) PMID:21267068
- Prdm10: (TS28, RT-PCR) PMID:20132732
- Prph: (TS25, immunohistochemistry) PMID:9697851
- Prr15l: (TS23, RNA in situ) PMID:21267068
- Prss8: (TS23, RNA in situ) PMID:21267068
- Prxl2a: (TS23, RNA in situ) PMID:21267068
- Psapl1: (TS23, RNA in situ) PMID:21267068
- Psd: (TS23, RNA in situ) PMID:21267068
- Psen1: (TS23, RNA in situ) PMID:21267068
- Ptpn3: (TS23, RNA in situ) PMID:21267068
- Ptprk: (TS26, RNA in situ) PMID:9510027
- Pycard: (TS23, RNA in situ) PMID:21267068
- Rab25: (TS23, RNA in situ) PMID:21267068
- Rab5if: (TS23, RNA in situ) PMID:21267068
- Rarb: (TS21, RNA in situ) PMID:10842077
- Rassf6: (TS23, RNA in situ) PMID:21267068
- Rassf7: (TS23, RNA in situ) PMID:21267068
- Rbm47: (TS23, RNA in situ) PMID:21267068
- Rcc2: (TS23, RNA in situ) PMID:21267068
- Rcl1: (TS23, RNA in situ) PMID:21267068
- Rcsd1: (TS23, RNA in situ) PMID:21267068
- Rdh10: (TS23, RNA in situ) PMID:21267068; (TS24, RNA in situ) PMID:17849458; 1 more
- Rhov: (TS23, RNA in situ) PMID:21267068
- Rida: (TS23, RNA in situ) PMID:21267068
- Ripk4: (TS23, RNA in situ) PMID:21267068
- Rnf186: (TS23, RNA in situ) PMID:21267068
- Rnf32 (ring finger protein 32): (TS23, RNA in situ) PMID:21267068
- Ros1: (TS28, RNase protection) PMID:1638975
- Rprd1b: (TS28, western) PMID:22264791
- S100a16: (TS23, RNA in situ) PMID:21267068
- Sack1f: (TS23, RNA in situ) PMID:21267068
- Scd3 (stearoyl-coenzyme A desaturase 3): (TS23, RNA in situ) PMID:21267068
- Sdc4: (TS23, RNA in situ) PMID:21267068
- Sel1l3: (TS23, RNA in situ) PMID:21267068
- Sema4g: (TS23, RNA in situ) PMID:21267068
- Sephs2: (TS23, RNA in situ) PMID:21267068
- Serpina1a: (TS23, RNA in situ) PMID:21267068
- Serpina1d: (TS23, RNA in situ) PMID:21267068
- Serpina1e: (TS23, RNA in situ) PMID:21267068
- Serpinb11: (TS23, RNA in situ) PMID:21267068
- Serpinb1a: (TS23, RNA in situ) PMID:21267068
- Serpinb1b: (TS23, RNA in situ) PMID:21267068
- Serpinb6a: (TS23, RNA in situ) PMID:21267068
- Serpinb6b: (TS23, RNA in situ) PMID:21267068
- Shmt1: (TS23, RNA in situ) PMID:21267068
- Slc12a2: (TS23, RNA in situ) PMID:21267068
- Slc16a1: (TS23, RNA in situ) PMID:21267068
- Slc17a4: (TS23, RNA in situ) PMID:21267068
- Slc17a5: (TS25, immunohistochemistry) PMID:16023578
- Slc1a5: (TS23, RNA in situ) PMID:21267068
- Slc25a13 (solute carrier family 25 (mitochondrial carrier, adenine nucleotide translocator), member 13): (TS23, RNA in situ) PMID:21267068
- Slc2a1: (TS23, RNA in situ) PMID:21267068
- Slc35f2: (TS23, RNA in situ) PMID:21267068
- Slc36a1: (TS23, RNA in situ) PMID:21267068
- Slc40a1: (TS23, RNA in situ) PMID:21267068
- Slc5a1 (solute carrier family 5 (sodium/glucose cotransporter), member 1): (TS23, RNA in situ) PMID:21267068
- Slc5a3: (TS23, RNA in situ) PMID:21267068
- Slc5a8: (TS23, RNA in situ) PMID:21267068
- Slc6a14 (solute carrier family 6 (neurotransmitter transporter), member 14): (TS26, RNA in situ) PMID:11447016
- Slitrk6: (TS23, RNA in situ) PMID:21267068
- Slk: (TS23, RNA in situ) PMID:21267068
- Smtn: (TS23, RNA in situ) PMID:21267068
- Snai2: (TS23, RNA in situ) PMID:21267068
- Sntg2 (syntrophin, gamma 2): (TS23, RNA in situ) PMID:21267068
- Sorl1: (TS23, RNA in situ) PMID:21267068
- Sox8: (TS23, RNA in situ) PMID:21267068
- Spdef: (TS23, RNA in situ) PMID:21267068
- Spink1: (TS23, RNA in situ) PMID:21267068
- Spint2: (TS23, RNA in situ) PMID:21267068
- Sprr2b: (TS23, RNA in situ) PMID:21267068
- Spry4: (TS23, RNA in situ) PMID:21267068
- Ssh3: (TS23, RNA in situ) PMID:21267068
- St14: (TS23, RNA in situ) PMID:21267068
- Stard4: (TS23, RNA in situ) PMID:21267068
- Stom: (TS23, RNA in situ) PMID:21267068
- Stxbp2: (TS23, RNA in situ) PMID:21267068
- Stxbp6: (TS23, RNA in situ) PMID:21267068
- Supt20: (TS23, RNA in situ) PMID:21267068
- Sv2b (synaptic vesicle glycoprotein 2b): (TS23, RNA in situ) PMID:21267068
- Tagln: (TS23, RNA in situ) PMID:21267068
- Tbc1d8: (TS23, RNA in situ) PMID:21267068
- Tes: (TS23, RNA in situ) PMID:21267068
- Tgfbi (transforming growth factor, beta induced): (TS23, RNA in situ) PMID:21267068
- Tgif1: (TS23, RNA in situ) PMID:21267068
- Thbd (thrombomodulin): (TS23, RNA in situ) PMID:21267068
- Timcc: (TS23, RNA in situ) PMID:21267068
- Tlx2: (TS28, RNA in situ) PMID:9176491
- Tmprss4: (TS23, RNA in situ) PMID:21267068
- Tpd52: (TS23, RNA in situ) PMID:21267068
- Trim31: (TS23, RNA in situ) PMID:21267068
- Trpv1 (transient receptor potential cation channel, subfamily V, member 1): (TS24, immunohistochemistry) PMID:16142452; (TS28, immunohistochemistry) PMID:16142452; 3 more
- Tspan1 (tetraspanin 1): (TS23, RNA in situ) PMID:21267068
- Tspan13: (TS23, RNA in situ) PMID:21267068
- Tspan9: (TS23, RNA in situ) PMID:21267068
- Ttc39a: (TS23, RNA in situ) PMID:21267068
- U2af2: (TS23, RNA in situ) PMID:21267068
- Uchl5: (TS23, RNA in situ) PMID:21267068
- Ugt1a6b: (TS23, RNA in situ) PMID:21267068
- Ung: (TS23, RNA in situ) PMID:21267068
- Upk1a: (TS23, RNA in situ) PMID:21267068
- Uqcrh: (TS23, RNA in situ) PMID:21267068
- Utrn: (TS23, RNA in situ) PMID:21267068
- Vhl: (TS21, RNA in situ) PMID:8521303
- Vil1: (TS23, RNA in situ) PMID:21267068
- Vill (villin-like): (TS23, RNA in situ) PMID:21267068
- Wnt5a: (TS24, RNA in situ) PMID:19577771
- Yars2 (tyrosyl-tRNA synthetase 2 (mitochondrial)): (TS23, RNA in situ) PMID:21267068
- Zbtb7b: (TS23, RNA in situ) PMID:21267068
- Zfp219: (TS23, RNA in situ) PMID:21267068
- Zfp536: (TS23, RNA in situ) PMID:21267068
- Zfp599: (TS23, RNA in situ) PMID:21267068
- Zfp7: (TS23, RNA in situ) PMID:21267068
- Zfp811: (TS23, RNA in situ) PMID:21267068

Further genes annotated to more specific terms (34):
- Adam12 (ADAM metallopeptidase domain 12)
- Appl2 (adaptor protein, phosphotyrosine interaction, PH domain and leucine zipper containing 2)
- Atp1b1 (ATPase, Na+/K+ transporting, beta 1 polypeptide)
- Bmp2 (bone morphogenetic protein 2)
- C1galt1 (core 1 synthase, glycoprotein-N-acetylgalactosamine 3-beta-galactosyltransferase, 1)
- Ca12 (carbonic anhydrase 12)
- Calca (calcitonin/calcitonin-related polypeptide, alpha)
- Cd55b (CD55 molecule, decay accelerating factor for complement B)
- Cdca7l (cell division cycle associated 7 like)
- Ceacam1 (CEA cell adhesion molecule 1)
- Clca1 (chloride channel accessory 1)
- Dusp5 (dual specificity phosphatase 5)
- Esr1 (estrogen receptor 1 (alpha))
- Fgfr2 (fibroblast growth factor receptor 2)
- Gdnf (glial cell line derived neurotrophic factor)
- Hr (Hr, lysine demethylase and nuclear receptor corepressor)
- Igf2r (insulin-like growth factor 2 receptor)
- Igsf8 (immunoglobulin superfamily, member 8)
- Inhba (inhibin beta-A)
- Lgals7 (lectin, galactose binding, soluble 7)
- M6pr (mannose-6-phosphate receptor, cation dependent)
- Nipal3 (NIPA-like domain containing 3)
- Pten (phosphatase and tensin homolog)
- S100a14 (S100 calcium binding protein A14)
- Serpina1b (serine (or cysteine) preptidase inhibitor, clade A, member 1B)
- Serpina1c (serine (or cysteine) peptidase inhibitor, clade A, member 1C)
- Six1 (sine oculis-related homeobox 1)
- Stk11 (serine/threonine kinase 11)
- Stra6 (stimulated by retinoic acid gene 6)
- Syt1 (synaptotagmin I)
- Tcf21 (transcription factor 21)
- Tff3 (trefoil factor 3, intestinal)
- Trp63 (transformation related protein 63)
- Wnt4 (WNT family member 4)

Structure: rectum
Identifier: EMAPA:17896
Parent terms: part of hindgut; part of large intestine
Child terms with annotated genes: rectum mesenchyme (9); rectum epithelium (23); rectum lumen (11); rectum mesentery (2); rectum mucosa (23); rectum submucosa (1); rectum muscularis (2)
